Organism: Homo sapiens
Source: ChEA3 tissue library, breast
Content: genes co-expressed with the factor in samples of this tissue

Co-expressed genes (300):
RP11-319C21.1, SNRPCP1, RP11-241K18.2, RP11-550A9.1, RP4-635A23.4, CST9LP1, GRAMD4P5, RPL12P34, RP11-192M23.1, AHCYP3, RBM22P13, RP11-136I14.3, RP11-810O3.2, RP11-32B5.5, GJA6P, RPL21P116, AC092651.1, UBE2Q2P16, AC110299.5, CTD-2017C7.3, RP11-256K7.1, CDY1, HMBOX1, UBE2Q2P1, IGHV1-14,
RP1-153P14.3, RP11-346E8.1, REC8, HMGB1P20, RP11-214J9.1, LINC00933, TENT5C, RP1-37E16.12, GAPDHP75, AC013470.6, ZNF33CP, UBQLN4P2, RP6-43L17.1, SLC8B1, GIMD1, CTD-2290C23.1, WASHC2FP, TEX11, AC125232.1, GDAP1L1, EEPD1, AC098828.3, VPS28, TSACC, KRTAP24-1,
GNL3, MRPL49P1, ZKSCAN5, CAV2, RP11-144G6.13, RP11-713H12.1, IL2RA, COX7A2P2, AL031664.1, ICAM3, TFAMP2, RFTN1P1, TIPE1, CYP4F25P, AC004938.5, BTN3A1, SHCBP1L, ZNF652P1, RSU1P2, OR4E1, RPL21P13, AC007238.1, PROX2, RPL34P34, ZNF540,
RPL7AP4, GABRB2, RPL7AP11, RP11-475E11.2, RPL7AP58, ZCCHC2, RP11-90O23.1, RP11-144L1.8, SERPINE3, DPRXP1, SHISAL2B, C1orf141, RP11-328C8.2, RP11-242C24.2, RPL23AP19, RP11-77K12.7, RP11-166B14.1, PABPC1P5, PLEKHM3, RP11-771F20.1, RPL31P28, GAPDHP28, USP47, AC006499.2, PDZD9,
RP11-696L21.2, CSRNP1, RP3-453I5.2, ZNF273, CLUHP11, MRGPRX1, RPL3P10, HSP90AA2P, EEF1B2P1, FCRL3, SEPTIN7P7, RPL9P3, RPS2P44, TSC22D2, SYDE2, ZNF678, ZNF680P1, RP11-428L21.2, AC019129.1, CTD-2542C24.2, RPL3P13, TBX6, PABPC1P3, MRPS31P5, RPL7AP30,
KRT32, PABPC1P7, RPL7AP26, RPL3P8, RP11-959F10.5, CTD-3018O17.6, FSCN1P1, ZFAND2B, RMND5A, NDUFAF1, POC1B, UCP3, ZNF433, DRC5, RORA, TMPRSS7, DNAJB7, ODAD4, RP11-346D6.4, SUMO2P20, CYTH1, IGLL3P, RPL36AP51, SEPTIN7P6, IMPG2,
RP11-115L11.1, AC007679.1, ZNF649, NDUFB4P11, RPP21, CTD-2158P22.1, IDSP1, CLECL1, HSPD1P2, RPL3P3, ZNF782, GRID1, TWF2, TSSK3, FGFR1OP2P1, RPL9P30, RPL7AP71, HSP90AA4P, TSPYL2, AMYP1, BLOC1S4, CYP3A43, CTA-215D11.4, PLA2G7, GAPDHP70,
GAPDHP67, RPL7AP14, MED6, LYN, PABPC1P4, AC004129.9, RPL9P18, B9D2, CCDC160, EAPP, NOL12, DUTP2, RPL3P12, RPS2P35, TFEB, FBXL6, RPL9P28, GS1-393G12.13, EEF1A1P13, NRBP1, ZMYM5, AC004158.1, RP11-347C12.1, RPL9P32, RP13-15M17.1,
PABPC3, TMEM150B, RP11-16L9.1, RPL29P25, RP11-45H22.1, GAPDHP25, MPHOSPH10, RP11-392P7.1, FLYWCH2, FAM227A, ZNF781, RP1L1, ZNF730, AK7, ANAPC1, RPS2P24, ZNF728, CDR2, RP3-347M6.1, GAPDHP64, AC002400.1, FAM229A, SULT2B1, RPS6P25, WDR73,
RP11-950K24.2, RPL31P7, BRAP, RPS28P7, TEFM, PABPC1P2, TADA2B, KRR1, GUSBP5, GLYCTK, DNPEP, KB-67B5.12, BLVRB, GAPDHP40, RP5-1056L3.3, SDHAP3, DSG4, COX14, PEBP1P2, GAPDHP32, ARFRP1, ACTR3BP2, RP11-288H12.3, RPS2P7, CH507-9B2.3,
IWS1, KIF19, GLCCI1, TBCK, N4BP3, HIPK1, METRNL, CBX4, NDUFA10, RPL17P33, AP000343.1, RNF223, GPD1L, RP11-561N12.2, PSMD6, TBC1D30, GAPDHP2, ZBTB42, AC073264.10, RP11-229M1.2, ZDHHC11B, TBX2, NXNL1, GIMAP5, SMARCD2,
CCDC22, RPL3P6, BCAS3, PFDN5, TNIP3, UBR5, NARS1, EEF1B2P3, PRMT6, KRT18, SLC1A5, KLHL35, MTMR14, INTS11, RANGAP1, RAET1K, ZBTB39, SYNGR2, NWD1, CTD-2213F21.1, FAM120AOS, RP11-777J24.1, ABHD11, RP11-624L12.1, WBP2NL

Transcription factor: BATF (basic leucine zipper ATF-like transcription factor)
